Gene set: Nevirapine
Species: Homo sapiens
Database: Harmonizome dataset DrugBank Drug Targets
Link: http://www.drugbank.ca/drugs/DB00238
Set type: drug
Association: protein-drug associations by manual literature curation
Measurement: association by literature curation

Genes (7):
- CYP1A2 (cytochrome P450 family 1 subfamily A member 2)
- CYP2A6 (cytochrome P450 family 2 subfamily A member 6)
- CYP2B6 (cytochrome P450 family 2 subfamily B member 6)
- CYP2C9 (cytochrome P450 family 2 subfamily C member 9)
- CYP2D6 (cytochrome P450 family 2 subfamily D member 6 (gene/pseudogene))
- CYP3A4 (cytochrome P450 family 3 subfamily A member 4)
- CYP3A5 (cytochrome P450 family 3 subfamily A member 5)
